Disease: POLR3A-related disorder
Species: Homo sapiens
Database: GenCC gene-disease validity submissions
Identifier: MONDO:0700276

Genes (1):
- POLR3A (RNA polymerase III subunit A): definitive (autosomal recessive, ClinGen) PMID:21855841 PMID:23355746; strong (autosomal recessive, PanelApp Australia) PMID:31637490
